microRNA: mmu-miR-101a-3p (part 2 of 2)
Species: Mus musculus
Database: DIANA-TarBase v9

Targets supported by HITS-CLIP, continued:
Slc7a2, Gpam, Slc49a3, Ube2d3, Trim63, Uvrag, Rwdd1, Rras2, Smc3, Pigq, Sdc2, Tfg, Nat8f1, Alg10, Tmem175, Fbxo11, Mob2, Cd36, Osmr, Msmo1, Dcp2, Rin3, Cndp2, Fbxo45, Rangap1,
Tnc, Rsrp1, Exosc8, Hjv, Zfp638, Nucleolin, Tmed5, Tomm70a, B3galt1, Emc7, Samd4b, Gnl3l, Map2, Ap2a2, Cyp2c29, Zzz3, Zbtb34, Hsf2, Mecom, Bambi, Slc37a4, Clcf1, Atxn7, Sec24b, Fes,
Fbxw2, Syne3, Ssh3, Pcm1, Ptpn12, Kif1b, Pja2, Tmem129, Rnf40, Rab22a, Ubn2, Arl6ip6, Bex3, Tnfsfm13, Ssh1, Fam167a, Fzd6, Cdc42bpa, Cadm2, Brwd1, Otud7b, Ccn1, Rock2, Sacm1l, Sult2a8,
Golm2, Ltbp3, Rab30, Cic, Bcl11b, Rbl2, Rapgef5, Ssbp2, Has2, Akt2, Nr6a1, Lyst, Nek2, Kif2c, Zfp770, Mecr, Cbl, Vps29, Ryk, Fhl1, 2510039O18Rik, Tmem106b, Slc16a3, Ddi2, Cask,
Kdm6b, Ccdc47, Mat1a, Atp11a, Tmem221, Rnf139, Rbmx, Tex2, Depdc5, Cdc40, Mycn, Rbm4, Oxct1, Armcx4, Nbn, Marchf7, Txndc11, Cpne3, Myog, Tyk2, Sec31a, Mob4, Trp53inp2, Plagl1, Smad7,
Tbck, Mtmr12, Txndc17, Wdr45b, Acsm1, Faf2, Zcchc14, Emc8, Pdcd7, Man1c1, Snrnp70, Aqr, Bmi1, Ddx56, Slc25a15, Atg2b, C2, Ankrd50, Cul1, Ugcg, Sp1, Kansl2, Jdp2, Sack1h, Zfp60,
Usp24, Csrp1, Tbc1d30, Acadm, Ctxnd1, Ttc39c, Zfp275, Ppp4r3a, A1cf, Pura, Fbxo33, Rigi, Myh1, Zbtb49, Map3k11, Ipo8, Qki, Slc27a5, Cdc50a, Tbc1d9, Slc25a10, Keg1, Asprv1, Copa, Tada2b,
Arpp19, Srsf1, Pds5b, Camk2a, Gpd2, Uap1l1, Zyg11b, Selenop, Yif1a, Rab3gap1, Uhrf2, Mmd, Bltp1, Tpst1, Rwdd4a, Prpsap2, Kif5b, Hs3st1, Hoxc8, Abca1, Arfrp1, Zeb2, Mecp2, Acbd3, Mical1,
Ago2, Lcorl, Tnfrsf1a, Riok3, Klf3, Usp20, Macf1, Oxr1, Ptpn13, Gulp1, Wee1, Oard1, Rictor, Nid2, Parva, Gopc, Nfxl1, Trmt6, Hivep2, Lasp1, Numa1, Pds5a, Csrnp1, Zfp618, Uqcc1,
Ppp1r3b, Bcr, Ptchd1, Cdipt, Pipox, Igip, Ddx47, Zfp84, Papola, Decr2, Rbm18, Ccny, Klf2, Actn4, Wdr26, Phactr1, Fbxo28, Tpp1, Arhgap28, Mcm3, Rab12, Nedd4l, Hectd4, Arhgap19, Serinc1,
Pex3, Add3, Spata2, Slf2, Desi1, Arf3, Gga2, Pgap2, Cfap20, Fos, Trim23, Hadha, C1qb, Abcf2, Memo1, Cd164, Ccdc61, Arf4, Atf7ip, Itga1, Phf20l1, Cpsf6, Tent5a, Cab39, Cnih4,
Lcat, Cdkn2aip, Phf5a, Pafah1b1, Cdh1, Mia2, Gadd45b, 1110004F10Rik, Grb7, Abca3, Pou2f1, Ogfod1, Rbm12b2, Plekha8, Ncoa3, Hapstr1, Dip2b, Kdm5b, Zc3h11a, Pmm2, Tspan5, Flt4, Lima1, Flvcr1, Musk,
Tns3, Rnf13, Vcam1, Slc72a1, Ceacam1, Prrc1, Amer1, Sorl1, Chd1, Ogdh, Efnb2, Sh3bp2, Foxp1, Foxn3, Cpn1, Exosc3, Mycl, Slc30a6, Nol10, Angptl2, Tbcel, Spag9, Ppp1r13b, Tgfbr3, Uba6,
Arl5a, Agl, Dnmt3a, Zfp318, Ptch1, Trim26, Serinc5, Arhgap21, Sbno1, Tcp1, Gspt1, Vapb, Thumpd1, Sema4c, Rdx, Slc71a2, Lrrn1, Ssr2, Cluh, Ccdc18, Lpxn, Cadm1, Vav3, Fn1, Tfrc,
Pafah1b2, Aadac, Per1, Ipmk, Fosl2, Ripor1, Pdcl, Ankhd1, Cdon, Psmd1, Sowaha, Nrarp, Jmy, Asxl2, Abl2, Grm1, Nfatc3, Nol4l, Csrp2, Cops8, Hsph1, Atp2a2, Map3k7, Cul2, Hacd1,
Sowahc, Mrpl44, Camta1, Srsf6, Zkscan3, Acaca, Ppp6c, Ptbp3, Rp2, Tbc1d14, Hmgcr, Adamts5, Mef2c, Rfx7, Mcf2l, Tnfrsf10b, Helb, Grin2a, Ro60, Cat, Pxn, Tshz1, Diaph2, Siral2, Cxcl10,
Cyth3, Col18a1, P3h4, Phf20, Homer1, Prpf4b, Slc4a7, Myo9b, Dcakd, Fzd5, Klhl2, Osbpl3, Tifab, Rnf14, C8a, Skil, Atp6ap2, Wipf2, Mbd5, Nrip1, Kynu, Mgam, Lrrc47, Prune2, Pitrm1,
Fcgr2b, Dennd1b, Eif4a1, Slc39a6, Stag2, Ccng2, Micall2, Med12, Nsg1, Fam20b, Mfsd2a, Fmnl3, Tax1bp3, Msra, Trim24, Maml3, Cpsf4, Dpf2, Cyp4v3, Pid1, Map3k4, Adcy1, Heatr5a, Rgs19, Zfp280d,
Shank2, Ddx59, Ptpn3, Pdcd4, Psmg1, Stard13, Fmn1, Gzf1, Rnf44, Afap1l2, Brd1, Tut4, Ermp1, Dusp4, Pcyt1a, Adamts7, Nus1, Lin7c, Elp2, Tle3, Fgf2, Pcmtd1, Uqcrc2, Csnk1e, Wdhd1,
Fem1b, Glud1, Foxo1, Cct2, Zfp1, Tmx3, Blcap, Cyp7b1, Slit3, Ppp2r2a, Tnrc18, Als2, Nup210, Polr2b, Ppfibp1, Pcdh1, Klf6, Wdr37, Eprs1, Hmox2, Akr1b8, Pom121, Hnrnpm, Hus1, Plp2,
Ppp1r10, Tspan3, Slc35a2, Itsn1, Sik1, Tmem263, Fndc3a, Iqgap1, Nfe2l2, Dtl, Midn, Parp14, Acaa2, Plxnd1, Ifi44, Eloc, Kmt2b, Stradb, Fmo1, Acox3, Cyld, Fem1c, N4bp2l2, Slc10a2, Galnt1,
Tmed1, Ftcd, Enc1, Prkar2a, Tcf20, Nsmaf, Cd44, Nkap, Otud6b, Abcd1, Hibadh, Slc6a6, Mcm10, Mcl1, Fjx1, Cept1, Trappc6b, Prox1, Ugt2a3, Epm2aip1, Zc3h15, Tlr4, Ift80, Btbd10, Mlec,
Pwwp2a, Blm, Exoc8, Nkrf, Sec61a2, D030056L22Rik, Bicral, Rpa2, Slc6a11, Etl4, Zdhhc20, Mthfr, Dnajc14, Atf7, Eid1, Jmjd1c, Zbtb7c, Abhd17b, Trim9, Zfp386, Hpn, Ppp1r12a, Maml1, Trim37, Bzw2,
Sympk, Setd2, Klf9, Dmxl2, Kif26b, Ap1s2, Pik3r5, Usp22, Alyref2, Narf, Ckap5, Trim33, Far1, Pkp4, Tat, Ebf1, Eif5, Zmym5, Slc30a7, Elf1, Itm2b, Rgp1, Fhip2a, Gatad2b, Flrt2,
Fbxl5, Smad4, Ccnc, Rbbp4, Net1, Plekhg5, Aif1l, Coq10b, Mios, Rab31, Mbd1, Gsk3b, Nipbl, Mbl1, Rbbp8, Ero1a, Serbp1, Lamb1, Chmp3, Sema3d, Tfpi, Slco3a1, Paip2, Psap, Rnf220,
Zfp623, Hsd17b4, Wrap73, Dusp11, Ddx54, Cacul1, Map3k9, Garre1, Zfand6, Cript, Ypel2, Ezh2, Tmem161b, Hspb8, Cul5, Akt3, Phyh, Abraxas2, Rcan2, Fryl, Tbc1d4, Taf6, Fscn1, Slc11a2, Ifngr2,
Pcif1, Mad2l1, Cisd2, Lonrf1, Slk, Rev3l, Msi2, Impa1, Nsg2, Pld3, Klhl5, Nubp1, Ptk2b, Tbx1, Tgfbr1, Sephs1, Samhd1, Tm2d2, Ndrg2, Edem3, Bag6, Rc3h2, Ganab, Inpp4a, Hsp90ab1,
Dclre1c, Zc2hc1a, Rasa1, Tshz3, Pcdhgc5, Cit, Mgat4a, Prepl, Cyc1, Dbr1, Mapre1, Ireb2, Nrbp1, Helz2, Gadd45a, Helz, Ifngr1, Nags, Pank3, Cldn1, Nars1, Tbrg4, Cep350, Aak1, Gabpb2,
Sp100, Dync1h1, Map2k7, Zc3h13, Dtna, Hmgn1, Adh5, Kbtbd8, Dock11, Ube2d1, Cebpb, Trim2, Med20, Smu1, Gpnmb, Fam185a, Gnai3, Spint2, Chtop, Mrtfa, Bbc3, Fam98a, Bdkrb2, Azin1, Zhx1,
Ifnar1, Arid2, Naa15, Ajuba, Pclo, Mtmr9, Rundc3b, Hycc1, Fam13c, Anxa3, Kmt2d, Bmpr1b, Wwp1, Atp1b1, Rnf19a, Ubqln2, Bub3, Cnot1, Lats1, Atp2b2, Etfa, Btaf1, Hycc2, Sptlc2, Socs4,
Adgrl2, Cds2, Brwd3, Kifap3, Cstf3, Mib1, Lpin2, Stard3nl, Ptgfrn, Ppp2r5d, Arid5a, B4galt5, Mid1ip1, Dlgap4, Ppm1a, Phykpl, Ssbp3, Gm21985, Man2c1, Ap3s2, Gid8, Tnfaip3, Zfp280c, Gpm6a, Stxbp3,
Scn5a, Ralgps2, Mtus1, Speg, Phkb, Sec11a, Pggt1b, Zhx3, Slc25a48, Wdfy1, Brox, Kirrel1, Bysl, Uroc1, Xbp1, Aspa, Pon3, Suox, Otulin, Stox2, Zzef1, Pdgfa, Sgtb, Dhx37, Tfr2,
Cav2, Atf5, Tmcc2, Kalrn, Zfp26, Plxnb2, Prkaa1, Snx3, Nfx1, Ezh1, Zdhhc13, Kifbp, Tpp2, Dpy19l3, Eef2, Igsf9b, Farsb, Purb, Igfbp5, Ercc6l2, Atl3, Dpy19l1, Olfm1, Usb1, Relch,
Trp53inp1, Erbin, Slc7a1, Nifk, Cnn3, Mast4, Csnk1a1, Cct4, Rab39b, Braf, Dmxl1, Idh3b, Dgkd, Tfdp1, Rab27b, Aldh2, Paip1, Snx17, Itgb2, Cbr4, Ank, Tjp3, Thumpd3, Acvr2a, Msn,
Prkab2, Stxbp4, Vma21, Herc4, Plekhh1, Thrap3, Nudt12, Wsb1, Tob1, Kif1a, Srsf11, Zfp120, Tut7, Znrf2, Kat7, Syap1, Pan3, Clk4, Marcks, Yaf2, Cdc42se1, Myef2, Vmn2r89, Myo1e, Zfyve26,
Lrrc8c, Mdh1, Resf1, Rock1, Dock6, Myo1c, Trim44, Zfp52, Ogt, Tmed4, Lims2, Wasf2, Pag1, Prmt8, Zmat2, Man2a1, Tuba4a, Emc10, Ces3b, Fam117b, Col1a1, Cwc25, Sh3pxd2a, Lrp10, Arhgap42,
Strap, Cdc37l1, Arel1, Ap1s1, Flnc, Cops2, Med6, Ccne1, Eps8, Klc4, Tm9sf2, Mybl1, Myh3, Zkscan17, Scaper, Pex13, Dock4, Chst1, Arrb1, Slc35a3, Pex5, Il6ra, Ndc1, Actr2, Jarid2,
Prr12, Grb10, Arpc5, Tulp4, Arpp21, Atp13a3, Coq8a, Frk, E2f6, Rtn4, Heatr3, Rinl, Chmp2b, Zfp217, N4bp2, Atrnl1, Tefm, Gipc1, Arcn1, Puf60, Prkce, Pdk1, St8sia4, Fhod3, Pdlim1,
Wdr44, Tead3, Extl3, Arfip1, Spata6, Hk1, Postn, Rtn2, Lgr4, Cnn2, Tubb6, Akr1c19, Tor1aip1, Dennd5b, Mgat3, Mal2, Plod1, Fga, Dot1l, Chst14, Abcc5, Bms1, Stk35, Suco, Gatc,
Rab18, Scd2, Cip2a, Lgals8, Tax1bp1, Capn6, Map4, Ccdc134, Kpna6, Stk11, Dnm1l, Ccdc71, Zfp512b, Col11a1, Avl9, Lrp12, Otog, Pakap, Il6st, Col5a2, Knop1, Slc35e2, Pex2, Vps13d, Oat,
Utrn, Abcb7, Acsl4, Ppp4r1, Gdi2, Crk, Nfic, Dars1, Ccdc85b, Sat1, Ipo5, Cdkal1, Peg10, Acad10, Ptpra, Cnot2, Zfp664, Impact, Aldh1a1, Alkbh7, Lman1, Ppip5k2, Hcfc1, Ktn1, Acaa1b,
D430041D05Rik, Camsap2, Llgl1, Dnajc10, Commd8, Ulk1, Dpyd, Tm4sf1, Mindy2, Zfp746, Efcab14, Gas2l3, Kif21b, Tmem68, Dusp1, Pcdh19, Myof, Hp1bp3, Nfat5, Sel1l3, Ankrd44, Col14a1, Srsf3, Pum1, Zfx,
Tcf7l2, Ca2, Npepps, Phactr3, Fat1, Cdk6, Ak2, Adgrg6, Afg2a, Hcfc2, Cttnbp2nl, Hexa, Epas1, Cnot9, Iws1, Nudt1, 2610008E11Rik, Pdzd8, Raf1, Dstyk, Cdkn1a, Setd1a, Mtmr10, Wasl, Gucd1,
Mfsd8, Alg8, Cab39l, Ctsa, Tnpo2, Ell2, Tmem185a, Cacna1e, Tardbp, Virma, Abhd15, Kmt2a, Elp1, Cbfa2t3, Smad5, Scyl1, Krt6a, Cnot7, Supt6, Rgs1, Acta2, Ankrd13c, Otub1, Tm7sf3, Ing1,
Rusc1, Ptpn4, Hspa4l, Cd180, Slc26a1, Myh10, Erlin1, Pip5k1a, Lamp2, Copz1, Park7, Gtf2e1, Zc3h4, Tsc22d3, Dhx30, Cep97, Bmpr1a, Cemip2, Trim32, Ing4, Mid1, Ube2z, Sema5a, Tnip3, Vcl,
Kcnj2, Spns1, Sfxn2, Srr, Wnk1, Wdr82, Ehd2, Rab35, Tek, Pgm2l1, Rab8b, Fbxo3, Mbnl2, Zbtb33, Syt7, Tcf4, Arl2, Tmem18, Neurl1b, Rragd, Ctnnb1, Lifr, Scrib, Kmt2e, Ang,
Niban2, Iqcb1, Cep95, Slc25a51, Creb3l2, Arhgef7, Ube2n, Smim15, Alas2, Trim55, Omd, Raph1, Ash1l, Slc39a9, Rpf2, Slc43a2, Pzp2, Slc30a1, Tmem106a, Ilkap, Mtpn, Mbtps2, Sgk2, Zfp35, Dop1a,
Pde3b, Clip1, Mms19, Mix23, Nr2c1, Gcgr, St13, Eif4h, Tanc2, Dyrk1a, Exoc4, Asb3, Slc35g1, Pias4, Laptm4b, Mrps23, Ms4a6c, Adissp, Pigh, Adrb2, Specc1l, Rad21, Tns1, Sdcbp, Rbms1,
Snap47, Tmem131l, Fam234b, Thbs1, Htr2c, Cers6, Osbpl5, Gtf2i, Stx7, Fam20c, Hsp90aa1, Pxmp4, Rnmt, Prpf8, Ylpm1, Apeh, Ankrd13b, Adam8, Tomm20, Zc3h7a, Hes6, Nfib, Otc, Alkbh5, Nox4,
Zfp346, Ubr2, Anxa4, Myo10, Sacs, Creb3l1, Ankib1, Ptprc, Psmd12, Becn1, Rdh11, Cdyl, Cald1, Slc9a6, Adgra3, Nucb2, Baz1b, Flrt3, Fam91a1, Ephb3, Uba1, Nr2f6, Ppp6r3, Sobp, Senp2,
Med8, Snx2, Gan, Stx16, Adamtsl3, Snx25, Zbtb47, Agpat1, Ints13, Calcrl, Abhd18, Man2a2, Grk2, Irs2, Hyou1, Rbm5, Tuba1c, Tnik, Lman2, Arhgef5, Hbegf, Lmbrd1, Itgb6, Ccdc126, Ndfip2,
Gm57857, Ltv1, Pbrm1, Ablim1, Aldh9a1, Adgrf5, Qsox1, Son, Unc13c, Ldb3, Adipor1, Tpbg, Zeb1, Bod1l, Hs2st1, Spock1, Ripk4, Fam53b, Gng3, Rnf144b, Chac1, Rnh1, Brd8, Fxr2, Insig2,
Zbed6, Ptpn14, Etnk2, Cpe, Zfp367, Slc2a6, Slc33a1, Bmpr2, Notch2, Ca13, Ank3, Lef1, Ythdf3, Esyt2, Nfkbib, Slain2, Fam76b, Nsd2, Slc20a2, Pithd1, Dcaf7, Septin9, 9530068E07Rik, Prpf3, Rpl15,
Mrs2, Brms1l, Suz12, Hnrnpr, Srsf10, Cpt1a, Mrpl12, Tbl1xr1, Sptssa, Adnp2, Atp6v1c1, Itgav, Cacybp, Rab1a, Sec14l2, Kras, Zdhhc21, Rb1, Zbtb1, Csnk1g3, Clec2d, Kpna3, Arhgef6, Map3k13, Cpsf3,
Sucla2, Ipo13, Gdi1, Tmem209, Usp38, Zbtb41, Epb41l5, Ascl1, Rps6ka3, Tnfaip2, Rac2, Lactb2, Nek9, Csnk1d, Tes, Rad54l2, Eif2b1, Ndfip1, Scyl2, Spon1, Hecw1, Mylk, Socs7, Wdr6, Kidins220,
Eps15, Flii, Iqschfp, Srpx2, Gfpt2, Zfp646, Qrich1, Fbxl3, Medag, Jag1, Luc7l2, Dctn2, Smpd1, Hipk1, Tnfrsf1b, Epc2, Zfp518a, Ikzf1, Tmcc1, Slc26a2, Slc2a2, Oxsr1, Rnf213, Xiap, Tbc1d15,
Ing5, Abcg5, Foxq1, Trappc4, Stil, Luc7l3, Supt20, Hnrnpa2b1, Polr3b, Ly6e, Gse1, Eya1, Ctbp1, Fsaf1, Ammecr1, Zbtb6, Tomm6, Plp1, Ndufs1, Ube2k, Mmp15, Wdr75, Rnf138, Tial1, Abcc2,
Pdhb, Nudt21, Rnf114, Hmgcl, Dse, Gata4, Prkaca, Amfr, Clec4g, Tmem64, Nup93, Ypel5, Cdk12, Dgke, Ubap2, Phrf1, Tmem120b, Col6a2, Lpar4, Nvl, Pnpo, Zfp385a, Alg9, Ywhaz, Rap1a,
Kmt5b, Klf5, Ppp4c, Adck2, Adamts12, Nol6, Magt1, Ldlr, Nisch, Pde3a, Jag2, Pgrmc1, Mybph, Dnajb4, Caprin1, Mtmr14, Zbtb20, Ghr, Oaz2, Stk24, Letmd1, Asb1, Dip2c, Dtd1, Mindy1,
Mtss1, Bltp3b, Ralbp1, Ubr3, Ube2a, Rbm12, Pdgfrb, Exd2, Noc3l, Gys1, Stam2, Chd8, Ythdf1, Sec23ip, Wfdc17, Ptprd, Pkn2, Slc25a33, Creld2, Atxn2l, Trps1, Smarca2, Pdpr, Srrm2, Hspa13,
Nkapd1, Atp5f1a, Cdh8, Brd10, Syvn1, Gsta3, Rps15a, Plekho2, Phlda3, Ubn1, Rad51, Col5a1, Snx27, Nptx1, Phf14, Ell, Slc25a42, Ube4a, Nf1, Mesd, Atrn, Pgam5, Ube2o, Parp12, Tet1,
Plscr3, Pnpt1, Clk1, Tmf1, Ncapg2, Aven, Rbm27, Prrc2c, Gdf15, S100a4, Cdk17, Traf7, Fgfr1, Ets2, Vdac2, Tagln2, Kmt2c, Zfp799, Metap2, Ndrg4, Zbtb7a, Zc3h6, Traf6, Gorasp2, Atxn1l,
Ankrd11, Zdhhc14, Castor2, Uri1, Tubg1, Hgd, Ercc6l, Rnf11, Ctdspl2, Tcaf1, Ahi1, Tbc1d22b, Snx13, Zfp458, Cope, Mtmr2, Kdm3b, Cd109, Nsd1, Acadl, Ppp2r1a, Itch, Odr4, Hmgcs1, Rassf3,
Msh6, Wipi2, Fads3, Rbbp7, Hnrnpu, Fkbp10, Cyth1, Klhdc2, Luzp1, Adck1, Lin54, Itgb1, Setd7, Il10ra, Zfp568, Fndc1, Arhgef11, Flot2, Cmip, Hat1, Msl1, Tgfbrap1, Myc, Trp53bp1, Kctd5,
Fmod, Crebbp, Rora, Rnf149, Flna, Sf1, Chgb, Edem1, Eya3, Vars1, Bcl9, Tmem132a, B4galt6, Nup50, Ptpn11, Hibch, Ufl1, Phyhip, Nectin3, Neurl4, C1galt1c1, Znrd2, Bmp2k, Zxdb, Pdlim5,
Arl4a, Nab2, Tspan14, Mtf2, Tor1b, Higd1a, Zbtb37, Rai1, N4bp1, Zfp871, Cmtr1, Ubr4, Neb, Nudt16l1, 2510009E07Rik, Nbeal1, Abcd3, Sort1, E2f3, Rap2c, Aggf1, Rnf145, Rprd1b, Zc3h14, Spry1,
Adgrg1, Atp8b4, Fbxl19, Nckap5l, Arnt2, Fbxw11, Gm4787, Gna11, Mfhas1, Rgma, Tmem268, Zscan29, Abr, Foxf2, Tmem231, Adh4, Map3k14, Pnpla8, Asap1, Snai2, Wapl, Abcb8, Nopchap1, Orai3, Edn1,
BC005561, Wdtc1, Atosb, Csrnp3, Cln8, Ugdh, Hdlbp, Cdkn1b, Dus1l, Slc35d1, Mnt, Mtfr1, Csnk2a2, Ttn, Kctd10, Casz1, Ap4e1, Usp9x, Mycbp, Pkn1, Ext1, Asph, Cmtm4, Prpf6, Phax,
Nras, Nin, Lcor, Erp44, Ube3a, B3galnt2, Sprtn, Cdc42, Phf3, Zfhx3, Gpc1, Ank2, Map1a, Ndufa2, Pccb, Yipf3, Sptbn2, Septin8, Desi2, Tmod2, Adcy7, Ap3s1, Setx, Rassf8, Hccs,
Dnajc28, Pspc1, Chd9, Spsb1, Entpd5, Deaf1, Rere, Bcor, Mrps12, Fgd6, Khdc4, Cdc42se2, Acp2, Ddx19b, Gab1, Zfp800, Tgfb2, Mug1, Rhbdf2, Kat6a, Mtdh, Rpgrip1l, Glrx2, Pi4k2b, Mettl13,
Cd47, Zfyve16, Grina, Npm1, Xpnpep1, Hnrnph3, Plekha3, Ccdc50, Neto2, Arl5b, Ehmt1, Mindy3, Bdp1, Ubr5, Gtpbp4, Egfr, Gnaq, Cnot6, Ank1, Uso1, Atp5f1b, Slc36a1, Fbrs, Srgap3, Tbc1d20,
Sh3bp5, H2-D1, Bltp2, Adam19, Notch3, Itih4, Ubac2, Taok1, Med15, Utp15, Bzw1, Eif4e, Gsr, Rtraf, Zfp652, Arhgef17, Rsbn1l, Lhx1, Brap, Ccdc25, Cblb, Phc2, Gskip, Alb, Rmnd5b,
Arih1, Sspn, Mex3c, Rreb1, Ttc9, Naa50, Man1b1, Plcl2, Hoxc5, Sepsecs, Fnbp1l, Wbp1l, Thsd7a, Htra3, Sipa1l3, Cd28, Ldha, Sar1a, Zfp326, Ywhab, Nemf, Smg7, Pigt, Pcmtd2, Abi1,
Bpnt2, Fignl1, Ripk1, Vps13c, Pik3ca, Ubxn7, Dmac1, Nab1, Sms, Zfp689, Lnpep, Lhfpl6, Pip4k2b, Snap29, Dock7, Cyp4a14, Ipp, Rbm8a, Maco1, Il1rap, Ehbp1, Mical3, Mgat4b, Cux1, Ndufb7,
Usf3, Rragc, Tmem167, Uqcrfs1, Ncoa1, Lig1, Pfn1, Acap2, Prelid1, Setd5, Esco1, Mlxip, Eif2s3y, Met, Atad2, Sfmbt1, Slc25a13, Cyfip1, Nedd4, Stard4, Pex19, Cd55, Atic, Tasor2, Lsm14a,
Gnb1, Plekha1, Gabpa, Emc2, Pnrc2, Tmem39b, Plpp2, Adcy6, Klhl15, Slc37a2, Synpo2, Runx1, Zfp36, Fgd4, Gria3, Fbxo30, Armcx2, Txndc12, Ndst1, Psd3, Rasal2, Rab21, Gnas, Zfp280b, Sptlc1,
Lhx2, Pja1, Col1a2, Fgfr1op2, Ctnna1, Ap3b2, Epb41, Wdfy3, Ppp2r5e, Rbp4, Ap2b1, Hip1, Slc7a5, Ppig, Gramd2b, Ptpn2, Vkorc1l1, Fmo5, Vps37a, Slc19a2, Gfra1, Cd80, Sh2b3, Snx14, Yars1,
Mbnl1, Cldn12, Nek7, Zbtb38, Slf1, Sh3bgrl, Jtb, Sf3b1, Inhba, Herc1, Zfand2b, Klhl41, Smc2, Kif16b, Shoc2, Camk2n1, Cog3, Marchf6, Med21, Jade1, Acvr1, Chuk, Ip6k2, Rnf180, Marf1,
Asb7, Csnk2a1, Flt1, Pdik1l, Gys2, Prpf18, Clcn5, Fam168a

Targets supported by HITS-CLIP, qCLASH (2):
- Npat (nuclear protein in the AT region)
- Tmem38b (transmembrane protein 38B)

Targets supported by qCLASH (2):
- Or5w19 (olfactory receptor family 5 subfamily W member 19)
- Rpl3 (ribosomal protein L3)
